Organism: Homo sapiens
Source: Harmonizome dataset Pathway Commons Protein-Protein Interactions
Set type: interacting protein
Association: protein-protein associations from low-throughput or high-throughput protein-protein interaction data
Measurement: association by data aggregation

Genes (641):
AAK1, ABCD3, ABL1, ABL2, ACACA, ACOT8, ACOX1, ACOX3, ACTB, ACTL6A, ACTN4, ACVR1, ACVR1B, ACVR2B, ADAM28, ADCK1, ADK, AFF4, AGRN, AHNAK, AIMP1, AIMP2, AKT1, ALB, ALDH3A2,
ALDOA, ALPK3, ALYREF, ANAPC5, ANAPC7, ANP32A, ANXA1, ANXA2, AP2A1, AP2B1, AP2M1, APOB, APP, ARAF, ARFGEF2, ARG1, ASAH1, ATAD3B, ATF2, ATM, ATP2A2, ATP5F1A, ATP5F1B, ATP5F1C, ATR,
AURKA, AURKB, AZI2, BCAP31, BLK, BMP2K, BMPR1A, BRAF, BRD3, BTK, C2CD5, CAD, CALCOCO2, CALR, CAMK1D, CAMK2A, CAMK2B, CAMK2D, CAMK2G, CAMKK2, CAPRIN1, CAT, CAVIN1, CBL, CCNH,
CCNT1, CCT2, CCT3, CCT4, CCT6A, CCT7, CDC37, CDC42, CDC5L, CDK1, CDK12, CDK2, CDK3, CDK5, CDK7, CDK9, CEBPB, CHLSN, CHMP2A, CHUK, CKAP4, CLEC4G, CLK1, CLTC, COL8A1,
COPA, COPB1, COPB2, COPE, COPS5, COQ8A, CSE1L, CSK, CSNK1A1, CSNK1A1L, CSNK1D, CSNK1E, CSNK1G1, CSNK1G2, CSNK1G3, CSNK2A1, CSNK2A2, CSNK2B, DARS1, DCD, DCK, DCTPP1, DDB1, DDOST, DDR1,
DDX20, DDX21, DDX5, DHX15, DHX9, DLAT, DLG4, DLST, DNAJC10, DNAJC13, DOK1, DOK2, DSC1, DSG1, DSP, DST, DYNC1H1, DYNC1I2, DYNC1LI1, DYNC1LI2, DYNLL1, DYRK1A, ECPAS, EEA1, EEF1D,
EEF1G, EEF2, EFTUD2, EGFR, EIF2AK1, EIF2AK4, EIF3A, EIF3B, EIF3C, EIF3D, EIF3E, EIF3F, EIF3G, EIF3H, EIF3I, EIF3J, EIF3L, EIF4G1, ELAVL1, ENO1, EPHA2, EPHA5, EPHA7, EPHB1, EPHB2,
EPHB3, EPHB4, EPPK1, EPRS1, EPS8, EWSR1, EXOSC10, EZR, FAM120A, FASN, FBXO22, FER, FES, FGFR1, FGR, FLG2, FLII, FLNA, FLNB, FRYL, FUS, FYN, G3BP1, GAK, GANAB,
GAPDH, GAPVD1, GCN1, GEMIN4, GEMIN5, GFPT1, GNL3, GOLGA2, GOLGB1, GPRC5A, GRAMD1A, GRWD1, GSK3A, GSK3B, GSN, GTF2I, GYS1, H1-1, H4C6, HACD3, HCK, HDAC1, HDAC6, HEBP1, HIPK1,
HMGB1, HNF4A, HNRNPA1, HNRNPA2B1, HNRNPA3, HNRNPAB, HNRNPC, HNRNPD, HNRNPDL, HNRNPF, HNRNPH1, HNRNPK, HNRNPL, HNRNPM, HNRNPR, HNRNPU, HNRNPUL1, HNRNPUL2, HRNR, HSD17B4, HSP90AA1, HSP90AB1, HSP90B1, HSPA1B, HSPA4,
HSPA5, HSPA8, HSPA9, HSPB1, HSPD1, HSPH1, HTATSF1, IARS1, IDS, IFNG, IFNGR1, IGF1R, IGF2BP1, IGF2BP3, IKBKB, IKBKE, ILF2, ILF3, INPPL1, INSR, IPO7, IQGAP1, ITGB4, JAK1, JAK2,
JUP, KARS1, KIF17, KIF3A, KIF3B, KIFAP3, KIT, KLB, KPNB1, KRT1, KRT10, KRT13, KRT14, KRT15, KRT16, KRT17, KRT18, KRT19, KRT2, KRT4, KRT5, KRT6A, KRT6B, KRT7, KRT73,
KRT77, KRT78, KRT8, KRT80, KRT9, KTN1, LAMB2, LARP1, LARP4B, LARS1, LGALS3BP, LIMA1, LIMK1, LIMK2, LMNA, LSM14A, LYN, LYZ, MAP1B, MAP2K1, MAP2K2, MAP2K3, MAP2K4, MAP2K7, MAP3K1,
MAP3K12, MAP3K2, MAP3K3, MAP3K4, MAP4K1, MAP4K2, MAP4K5, MAPK1, MAPK14, MAPK15, MAPK3, MAPK6, MAPK8, MAPK8IP1, MAPK8IP2, MAPK8IP3, MAPK9, MARK1, MARK2, MARK3, MARK4, MARS1, MATR3, MDN1, MELK,
MET, MLEC, MLLT1, MNAT1, MRE11, MSH6, MTOR, MTREX, MVP, MYBBP1A, MYH9, MYL6, NAP1L1, NAT10, NCK2, NEK11, NEK9, NF2, NIP7, NLK, NONO, NOP2, NPM1, NQO2, NSUN2,
NTRK1, NUAK1, NUCLEOLIN, NUMA1, PABPC1, PABPC4, PAK4, PDE4A, PDHA1, PDHB, PDIA4, PDPK1, PFKP, PHB1, PHKG2, PIGK, PIK3C2A, PIM1, PIN1, PIP4K2C, PKM, PKMYT1, PKN1, PKN2, PKN3,
PLEC, PLK1, PLK4, POLR1A, POLR1C, PPIA, PPL, PRDX1, PRKAA1, PRKAA2, PRKAB1, PRKAB2, PRKACA, PRKAG1, PRKAG2, PRKCA, PRKCB, PRKCD, PRKCG, PRKCQ, PRKCSH, PRKD2, PRKDC, PRMT1, PRPF19,
PRPF4, PRPF6, PRPF8, PSMA2, PSMA4, PSMA6, PSMA7, PSMB1, PSMB4, PSMC1, PSMC2, PSMC3, PSMC4, PSMC5, PSMC6, PSMD1, PSMD11, PSMD12, PSMD13, PSMD2, PSMD3, PSMD4, PTBP1, PTK2, PTK2B,
PTPN18, PUF60, QARS, RAC1, RACK1, RAD50, RAN, RANBP2, RANGAP1, RARS1, RBBP7, RBMX, RHOG, RIPK2, ROCK2, RPL10, RPL10A, RPL11, RPL12, RPL13, RPL13A, RPL14, RPL15, RPL17, RPL18,
RPL18A, RPL19, RPL22, RPL23, RPL23A, RPL24, RPL27, RPL27A, RPL3, RPL30, RPL31, RPL35A, RPL37A, RPL4, RPL5, RPL6, RPL7, RPL7A, RPL8, RPLP0, RPLP1, RPN1, RPN2, RPS10, RPS11,
RPS12, RPS13, RPS14, RPS15A, RPS16, RPS18, RPS19, RPS2, RPS20, RPS21, RPS23, RPS24, RPS25, RPS26, RPS27, RPS28, RPS29, RPS3, RPS3A, RPS4X, RPS5, RPS6, RPS6KA1, RPS6KA2, RPS6KA3,
RPS6KA4, RPS6KA6, RPS7, RPS8, RPS9, RPSA, RRBP1, RUVBL1, RUVBL2, S100A8, S100A9, SACK1A, SACK1H, SEC16A, SERBP1, SERPINB12, SF3A1, SF3B1, SF3B2, SF3B3, SF3B4, SFPQ, SGK1, SGPL1, SH3RF1,
SHC1, SIK2, SIK3, SLK, SMARCA4, SMC2, SMC4, SNRNP200, SNRNP40, SNRPA1, SNRPB2, SNRPD2, SNRPD3, SNRPE, SPEG, SPR, SPTAN1, SPTBN1, SQSTM1, SRC, SRP14, SRP9, SRPK1, SRRM2, SSB,
STAU1, STK10, STK16, STK3, STK33, STK4, STRAP, STUB1, SUB1, SURF4, SYK, SYNCRIP, TANK, TAOK1, TAOK3, TBK1, TBKBP1, TCP1, TEC, TESK2, TFG, TGFBR1, TGM3, THOC2, TMED10,
TMED2, TMED9, TMEM94, TMX1, TNFRSF14, TNIK, TNK1, TNK2, TNPO1, TP53BP1, TPR, TRAF2, TRAF6, TRIM28, TRIM5, TTN, TUBA1B, TUBA1C, TUBA4A, TUBB, TUBB3, TUBB4B, TYK2, UBA52, UBC,
ULK3, UPF1, UTRN, VCP, WEE1, XPO1, XRCC6, XRN2, YBEY, YBX1, YES1, YWHAE, YWHAG, YWHAQ, YWHAZ, ZNF326

Gene set: MAP3K11
mitogen-activated protein kinase kinase kinase 11. The protein encoded by this gene is a member of the serine/threonine kinase family. This kinase contains a SH3 domain and a leucine zipper-basic motif. This kinase preferentially activates MAPK8/JNK kinase, and functions as a positive regulator of JNK signaling pathway. This kinase can directly phosphorylate, and activates IkappaB kinase alpha and beta, and is found to be involved in the transcription activity of NF-kappaB mediated by Rho family GTPases and CDC42. [provided by RefSeq, Jul 2008] (NCBI Entrez Gene Database, 4296)
Link: http://www.ncbi.nlm.nih.gov/gene/4296
